Organism: Drosophila melanogaster
Source: Gene Ontology annotations
Aspect: biological process
Evidence codes: IBA biological aspect of ancestor

Genes annotated directly (1):
- Dtd (D-aminoacyl-tRNA deacylase): involved in, IBA

Further genes annotated to more specific terms (158):
CG3587 CysRS Rpp14b Pop5 mldr Trmt6 ProRS-m Uba4 Rrp6 Polr3K Dtwd2 Rpp20 CG31381 CG31249 CG6345 AsnRS-m Trmt61 AspRS-m AspRS CG18528 Tsen34 Mettl2 CG1074 Dus4 ValRS-m
Archease GatC Polr2E CG4045 CG17807 CG4610 Rpp30 Pus10 Adat1 CG18048 GlnRS Urm1 Ctu1 Polr2H Tsen54 alpha-PheRS Polr1C AlaRS Mt2 CG34140 CG5292 CG14618 Tcs3 CG6550 Pop4
CG3434 CG3021 SerRS CG2100 cbc Dus3 Ddx1 SerRS-m CG4611 MetRS Rrp42 Elp6 Zcchc7 Rpp25 wuho CG10802 GluRS-m Rrp45 RNaseZ CG1750 Tsen15 CG9386 THG Dus1 Polr2L
CG3045 THADA Nsun2 Tpt ValRS Dus2 CG8097 Elp2 Dis3l2 l(1)G0020 Rpp14a CG2006 Pus7 Tbp CG32281 CG12822 Polr3A GatB Elp3 Polr3B GluProRS RtcB Rrp4 scu LeuRS
Tsen2 Slimp Tcs1 Elp4 Tgt rswl HisRS GlyRS Trm1 MetRS-m RNaseP:RNA CG18596 Elp5 Polr1D Dph3 CG7849 LeuRS-m AlkB ArgRS-m AlaRS-m Ctu2 GatA CG9752 Polr2K Nfs1
PheRS-m ArgRS ThrRS Pus1 CG15014 TrpRS TyrRS CG11109 fid AsnRS beta-PheRS Rpp21 Rrp40 CG34195 Trm7-34 CysRS-m Pop1 TyrRS-m Tcs4 CG15914 IleRS Trf CG3368 Polr3D Polr2F
TrpRS-m Trm7-32 LysRS Elp1 IleRS-m La CG33172 SecS

GO term: tRNA metabolic process
The chemical reactions and pathways involving tRNA, transfer RNA, a class of relatively small RNA molecules responsible for mediating the insertion of amino acids into the sequence of nascent polypeptide chains during protein synthesis. Transfer RNA is characterized by the presence of many unusual minor bases, the function of which has not been completely established.
Identifier: GO:0006399
Synonyms: tRNA metabolism
Parent terms: is a RNA metabolic process
Child terms with annotated genes: tRNA processing (99); tRNA transcription (13); tRNA decay (7); tRNA aminoacylation (41); aminoacyl-tRNA metabolism involved in translational fidelity (12)
